Cell type: Regulatory T(Treg) cell, Skin, Melanoma
Species: Homo sapiens
Database: CellMarker 2.0
Cell Ontology: CL:0000815
Papers: Functional heterogeneity of lymphocytic patterns in primary melanoma dissected through single-cell multiplexing. eLife 2020 (PMID 32057296)
Tissue: Skin
Condition: Melanoma

Marker genes (3):
- CD3: experiment (PMID 32057296)
- FOXP3 (forkhead box P3): experiment (PMID 32057296)
- CD4 (CD4 molecule): experiment (PMID 32057296)
